# Nucleus

Organism: Homo sapiens
Source: Harmonizome dataset COMPARTMENTS Text-mining Protein Localization Evidence Scores 2025
Set type: cellular component
Association: protein-cellular component associations from automated text-mining of biomedical literature
Measurement: association by text-mining

A membrane-bounded organelle of eukaryotic cells in which chromosomes are housed and replicated. In most cells, the nucleus contains all of the cell's chromosomes except the organellar chromosomes, and is the site of RNA synthesis and processing. In some species, or in specialized cell types, RNA metabolism or DNA replication may be absent. (Gene Ontology, GO_0005634)

Genes (1000):
NFKB1, IL1B, TNF, JUN, IFNG, TP53, GAPDH, TGFB1, CTNNB1, CASP3, AKT1, PIK3CA, PIK3CG, IL6, TLR4, PIK3CB, NFKBIA, MYC, STAT3, BCL2, FOS, ESR1, INS, CD4, MTOR,
IL10, PPARG, CXCL8, CCND1, CD8A, CCL2, EGFR, HIF1A, H3-5, H3-4, H3-7, MAPK3, PTGS2, IL1A, MYD88, TNFSF11, ERBB2, HMOX1, MMP9, CREB1, CDKN2A, PTEN, STAT1, EGF, RELA,
IL4, ANXA5, IL2, PCNA, SIRT1, IKBKB, BAX, GSK3B, ATM, NFE2L2, TLR2, PTPRC, SRC, PARP1, ICAM1, EZH2, KEAP1, BRCA1, IFNB1, REL, PGR, PPARA, HDAC9, CD34, TRAF6,
CHUK, IRF3, CD274, SOX2, IGF1, JAK2, LEP, SMAD2, IFNA1, MDM2, SMAD4, BCL2L1, PECAM1, SMAD3, FN1, CD44, IL18, EP300, PIK3C3, POU5F1, FOXO1, FOXP3, H2BC21, POMC, CSF2,
KIT, CASP1, ITGAM, HDAC1, RUNX2, CYCS, CDPF1, DICER1, VCAM1, CDK4, PPARGC1A, HSP90AA1, RELB, CASP8, BDNF, BRAF, NANOG, CD68, LMNB1, HSP90AB1, MAPK8, TNFRSF11B, CCL5, MMP2, HSPA4,
SNAI1, ESR2, RBFOX3, FOXO3, BIRC5, TLR3, CDK2, NOTCH1, NFATC1, RAD50, CASP9, IL13, CEBPA, GFAP, DNTT, DNMT1, DROSHA, NR3C1, TNFRSF1A, SREBF1, SMARCA4, NR1H4, HMGB1, CXCR4, CDK1,
PRKDC, RIGI, MPO, STAT5B, BRCA2, NQO1, RUNX1, NPY, JAK1, CCNL2, CXCL1, STAT5A, KAT2B, ADIPOQ, H2AC20, E2F1, GPT, APOE, AHR, CD40, MYB, IRAK1, CD19, AIF1, CEBPB,
SDHC, LGALS4, TLR9, KLF4, DNAH8, EGR1, RAD51, CTLA4, EIF2AK3, CD86, XPO1, MAP2K1, SOX9, SLCO6A1, TERT, CXCL12, NR1I2, BGLAP, TBP, GPX3, AXIN1, GPX2, GCG, TP53BP1, CHEK1,
PRKACB, HDAC2, DNMT3A, RARA, GATA3, CCNA2, ABL1, CCNB1, CDH2, PRKACG, TLR7, RHOA, H2AX, GPX7, STAT6, IKBKG, GPX5, GPX8, GPX6, CCL3, NFKB2, KDR, APP, CTCF, HDAC3,
IRF1, RPS6KB1, NCAM1, IRF7, CD28, SHH, MYH14, ZEB1, LMNA, TJP1, ITGAX, KAT2A, CSF1, CREBBP, CD80, XRCC6, ACE, NPM1, CRH, GLB1, TBK1, FGF7, IGF1R, GATA4, CALM3,
IL5, CCN2, CSF3, FGF8, PPARD, NGF, LEF1, FASLG, MCL1, FGF10, TCHP, MAF, MMP3, FGF4, FCGR3B, MAPK1, YAP1, IFIH1, LOC124905743, MLH1, BECN1, MYOD1, BCL6, XIAP, NES,
MRC1, SOCS3, AGRP, SPI1, INSR, LSM2, ACP5, CDKN1B, SCARB1, NRAS, SNAI2, FGF9, SUZ12, CCNA1, SST, CALML3, CALML5, FGF5, CALML4, CALML6, WT1, STAT2, CDK6, IL1R1, DGCR8,
SERPINE1, FLT3, AGO2, FGF3, BCL2L11, FGF18, LOX, BRD4, YY1, ALK, FGF17, NCOR1, EPCAM, ACE2, PROM1, CD36, NF1, TGFBR1, SYP, FGF20, WNT3A, MSH6, TH, FGF6, IRS1,
SELE, FGF16, MMP13, PDCD1, TARDBP, EPAS1, FGF22, NR4A1, H4C7, EDN1, BMP4, RBPJ, JUND, KRT7, TGFBR2, MSH2, COMMD3-BMI1, MMUT, IL33, HSPA5, SCARB2, ARID1A, XRCC5, HNRNPDL, DKK1,
XPO5, GLI1, EIF2AK2, THY1, BMP2, CCL4, IDH1, BMAL1, PDGFRA, KDM1A, MAPK14, XPR1, TNFAIP3, SMAD7, PKM, IL3, COL1A1, SRSF2, HRAS, IL22, CD40LG, IGF2, JAG1, TET2, FOXM1,
GHRL, ATRX, MAVS, IRF4, CYP1A1, CYP19A1, OCLN, CCR2, SOCS1, TIMP1, AXIN2, CD163, FUS, SLC2A1, SMARCB1, TRAF3, PDGFRB, MYCN, SOD1, POTEF, FOSL1, GZMB, NOD2, BCR, CDX2,
PIWIL1, PAX6, H1-0, CTSK, PMS2, NTRK1, SYK, XBP1, TYK2, GNRH1, IL7, LOC102723407, ETS1, DNMT3B, PIWIL4, IL15, CDC42, SNCA, GATA1, KRT5, OXT, HPRT1, CDK9, SRSF1, TAC1,
FABP4, TBX21, IDO1, ELAVL1, SIRT2, CD38, SLC2A4, CSF1R, ATF3, CCR5, IKBKE, CGAS, NFATC2, FGF13, MYOG, PPIG, WNT5A, NR1I3, SOD2, CEBPD, RIPK1, CFLAR, SQSTM1, HCRT, HNF1A,
HNRNPA1, FOSB, LATS1, CYP3A4, STK11, B2M, PRL, SDHB, ATF6, IRF9, HDAC4, PLK1, NR1D1, FGFR1, CCL20, CXCL9, AGER, CYBB, TWIST1, BIRC3, LCK, PAX5, CCR7, SMARCA2, TLR5,
IFNAR1, CDC20, FOXA1, BIRC2, CD5, PTPN11, ENG, CDH5, GATA2, NR4A2, FOXA2, RB1, TFRC, KRT19, VWF, SIRT3, PTK2, BANF1, SP7, STUB1, MAP1LC3B, EXO1, ITGB1, TGFB2, BTK,
CD69, KMT2A, FADD, CXCL2, HMGCR, FBL, NFE2, TFEB, CD24, JAK3, ATG5, ERVW-1, RARS1, NOX4, MUC1, TNFRSF10B, METTL3, CAV1, TFAM, IRAK4, RBBP8, CUL3, WNT1, MX1, TLR1,
CDKN2B, BTRC, SRF, LAMP1, LY96, PTCH1, FOLH1, JAG2, NR5A1, ACAN, SOX10, HNRNPA2B1, GSR, SIRT6, VIM, SUMO1, TNFRSF8, FASN, FUT4, CRY1, NKX2-1, NFKBIB, KISS1, FBXW7, IDH2,
IFNA2, CISH, OLIG2, VCL, GCLC, MAPT, GJA1, IL7R, ABCB1, RET, ISG15, PRKCA, MEF2C, SDC1, KAT5, TBL1X, CCND2, CALR, SETD2, FOSL2, HSPB3, CLOCK, NOTCH2, HAVCR2, MECP2,
RAG1, KITLG, ABCG2, ABCA1, NR0B2, XRCC4, POLI, TNFSF13B, EIF4E, TGFA, FLT1, TOP2A, FTO, MMP7, NT5E, MITF, MYH6, AURKB, MAP3K5, CX3CR1, TLR8, ERN1, SELL, SETD1A, CEACAM5,
RXRA, POLR2A, TERF1, KRT20, HDAC6, EHMT2, MGMT, LGR5, CTRL, PER2, HSPB1, CDKN3, SREBF2, UCP1, CXCR2, LIF, RAD52, CYLD, ZEB2, RETNLB, EWSR1, GSDMD, PAX8, SERPINA2, TRADD,
BCL10, LRP6, TMC6, GPX4, MAP3K7, IRF8, GRB2, F3, CYP7A1, U2AF1, ATG7, CALB2, RARB, FANCD2, GOLPH3, DPP4, GADD45A, ISL1, ERLN, AKT2, TNFSF10, APAF1, NOD1, AGTR1, ALDH1A1,
DDIT3, PRDM1, APEX1, ERBB3, YBX1, KDM6A, ENO2, DVL1, TNFRSF10A, LIN28A, LDHA, H2AZ1, NPPA, ERCC1, ADAR, IL6R, CD276, TMPRSS2, CXCR3, TRPV1, KLF2, ELANE, RUNX3, MAPK11, GPER1,
NTRK2, IL11, KRT8, PVALB, FGFR2, ASXL1, BMP7, RBM8A, CLDN1, SMARCA5, GLI2, LCN2, CRY2, PRG2, ETV6, GPBAR1, KRT14, HMGA2, NUCB1, HSPB2, XRCC1, TET1, PLAU, S100B, RETN,
HDAC8, LAG3, PAX7, PALB2, MAPK12, SKP1, PDYN, CKM, BCL3, KRT18, IKZF1, FYN, TG, ERBB4, CASP7, ULK1, AXL, CD79A, ESRRA, CXCL11, GATA6, EOMES, CLDN7, HNRNPK, RPS6KA1,
CD27, APOBEC3G, CARD11, DAXX, SRY, TSC2, IFNA17, ALPL, CXCL5, ERVFRD-1, CCNT1, CALB1, CCNE1, ERV3-1, CKB, TRIM21, MAPK13, TGFB3, NR3C2, CUL1, CX3CL1, AURKA, SOST, NOTCH3, FEN1,
SUV39H1, GTF2B, CD33, CYP2E1, PHC3, ATF4, THBS1, PLG, WRN, MATK, EIF4EBP1, TXNIP, NAMPT, AIM2, PRTN3, MDC1, RAG2, CTSB, METTL14, WEE1, CKMT2, CKMT1B, PMAIP1, NOG, NF2,
HOXA9, APOB, CANX, KDM6B, IRF5, ALOX5, GLP1R, CTSS, PDCD1LG2, HSPA8, PGK1, LPL, GAD1, UBE2I, TBX5, CCL11, EEF1A1, MALT1, NR5A2, NUP98, ADAM17, TRAF1, COL1A2, MAPK9, G6PC1,
TAB2, MYH11, RARG, NEUROD1, TNFRSF1B, LYN, SIRT7, PRMT5, ALKBH5, IGFBP3, CCND3, RAD21, PDCD4, SNRNP70, CYP1A2, IFIT1, TOP1, EGR2, MSTN, AREG, AGO1, FGFR3, CD63, CD1D, GCLM,
U2AF2, PPIA, SOX17, FOXO4, TEK, EED, RIPK3, AICDA, SCD, CYP1B1, WDR5, CA9, DIABLO, ALPP, FMR1, POLE, MC4R, DNA2, NGFR, RNF2, ACHE, MAPK7, CXCL13, SGK1, PINK1,
EIF2S1, ZAP70, YTHDC1, FKBP5, ZUP1, H2BC5, ADCY10, BACE1, IL2RA, CDK7, H2BC1, NCOA1, FURIN, VEGFC, DLL4, IL9, TCF7, PTGS1, IFNA4, RCOR1, MLLT3, CD2, NFATC3, H2BC11, CHD7,
WTAP, NKRF, DLL1, CDC25A, H2BC12, NFYA, EMD, PTBP1, CHD4, H2BC3, CD1C, SMARCA1, PDPN, NFKBIE, XDH, COX4I1, COPS5, H2BC15, ARRB2, ICOS, TNFRSF9, FCGR2B, H2BC17, VHL, CDC6,
H2BC9, H2BC26, RPS6KB2, CDC25C, BARD1, CD99, CDK5, TLR6, RABIF, TSLP, BATF, H2BC14, H2BW1, CD9, FCGR2A, C3, H2BC13, H2BW2, H2BC12L, H2BC18, HSPA1B, SMAD5, CLEC7A, PLEK, KMT2C,
PAX3, PTTG1, TCF7L2, H2BK1, RBX1, DHX58, USP7, TEAD1, MEN1, MT1E, GNAQ, SHC1, TFE3, HEY1, SLC17A6, MAML1, IL17F, PLAT, MKI67, IRS2, MAP3K1, PBRM1, STAT4, PXDN, GUSB,
LTF, CDC45, MUC5AC, PTPN1, OGG1, RBBP4, ASCL1, GPT2, IFNA13, CTBP1, CCL22, TIMP2, MLKL, YTHDF2, PLEK2, HBEGF, MAP2K4, SMARCC1, SMAD6, RPTOR, FGF21, IDO2, TYR, TINF2, NOX1,
PRMT1, PLCG1, PSMD5, PTHLH, IFNA5, WNT4, S100A4, SETDB1, CFTR, RRM2, PTGER4, DDB1, CSNK1A1, HNF1B, FBXO32, GSTP1, PML, IFNA8, KLF5, MBNL1, IFNA6, RANBP2, IFNA14, TRAT1, PABPC1

Link: http://amigo.geneontology.org/amigo/term/GO:0005634
